# filamin binding

Organism: Danio rerio
Source: Gene Ontology annotations
Aspect: molecular function
Evidence codes: IBA biological aspect of ancestor; IEA electronic annotation

Binding to a filamin, any member of a family of high molecular mass cytoskeletal proteins that crosslink actin filaments to form networks and stress fibers. Filamins contain an amino-terminal alpha-actinin-like actin binding domain, which is followed by a rod-domain composed of 4 to 24 100-residue repetitive segments including a carboxy-terminal dimerization domain.

Genes annotated directly (1):
- rflnb (refilin B): enables, IEA; IBA

Identifier: GO:0031005
Synonyms: filamin C binding; filamin-B binding
Parent terms: is a cytoskeletal protein binding
